# oculocerebrorenal syndrome

Organism: Caenorhabditis elegans
Source: Alliance of Genome Resources disease annotations
Evidence codes: IEA electronic annotation

A syndrome that has material basis in mutation in the OCRL gene on chromosome Xq26 and that is characterized by hydrophthalmia, cataract, mental retardation, vitamin D-resistant rickets, amino aciduria, and reduced ammonia production by the kidney.

Associated genes (1):
- ocrl-1 (Rho-GAP domain-containing protein): implicated via orthology, IEA based on OCRL (Hsa), Ocrl (Mmu)

Identifier: DOID:1056
Synonyms: cerebro oculo renal syndrome; cerebrooculorenal syndrome; Lowe Bickel syndrome; Lowe disease; Lowe oculocerebrorenal syndrome; Lowe syndrome
Parent terms: is a X-linked recessive disease; is a syndrome; is a renal tubular transport disease; is a Metabolic Brain Diseases, Inborn; is a Amino Acid Transport Disorders, Inborn; is a Multiple Abnormalities
